myosin complex
Canis lupus familiaris, Gene Ontology annotations

A protein complex, formed of one or more myosin heavy chains plus associated light chains and other proteins, that functions as a molecular motor; uses the energy of ATP hydrolysis to move actin filaments or to move vesicles or other cargo on fixed actin filaments; has magnesium-ATPase activity and binds actin. Myosin classes are distinguished based on sequence features of the motor, or head, domain, but also have distinct tail regions that are believed to bind specific cargoes.

Identifier: GO:0016459
Parent terms: is a protein-containing complex; part of actin cytoskeleton
Child terms with annotated genes: myosin II complex (44); unconventional myosin complex (2)
Aspect: cellular component
Evidence codes: IBA biological aspect of ancestor; IEA electronic annotation

Genes annotated directly (2):
- A0A8I3Q402: part of, IEA; IBA
- BMF (Bcl2 modifying factor): part of, IBA; IEA

Genes annotated directly: part of, IEA (39):
CCDC102A CGN CGNL1 MYH1 MYH10 MYH11 MYH13 MYH14 MYH15 MYH16 MYH2 MYH3 MYH4 MYH7 MYH7B MYH8 MYH9 MYO10 MYO18A MYO18B MYO19 MYO1A MYO1B MYO1C MYO1D
MYO1E MYO1F MYO1G MYO1H MYO3A MYO3B MYO5A MYO5B MYO5C MYO6 MYO7A MYO7B MYO9A MYO9B

Further genes annotated to more specific terms (29):
CALML4, A0A8I3Q9G4, MYL12B, A0A8I3NNA5, A0A8I3P5X9, MYL4, MYL3, MYL1, CALM3, A0A8I3PNY6, LOC102153034, A0A8I3MHD5, A0A8I3NWB0, CALM1, CETN1, A0A8I3N4K0, A0A8I3N433, A0A8I3NTR6, A0A8I3NMZ8, CALML6, DYNLL2, CALML5, A0A8I3N2Q4, CETN3, MYL6B,
TNNC2, A0A8I3PRX9, TNNC1, CETN4
